Organism: Mus musculus
Source: Enrichr library MGI Mammalian Phenotype 2017
Set type: genes associated with a phenotype

Genes (45):
Adcyap1, Afp, Cacna2d2, Chrm2, Cplx1, Csf1r, Cyp17a1, Cyp19a1, Dll3, Dmrta1, Ebf2, Egr1, Esr2, Etv5, Fos, Foxb1, Gria1, Grid2, Grm1, Gusb, Hexb, Hmga2, Hnf1a, Jund, Kcna1,
Kcnn2, Kirrel3, Kiss1r, Lama2, Lgi4, Lhcgr, Lmtk3, Maoa, Mapt, Pgr, Prlr, Pmp22, Reln, Rora, Rorb, Shank2, Sox1, Tkt, Trpc2, Vegfa

Set: MP:0002566 abnormal sexual interaction
